# GOBP_TRANSCRIPTION_INITIATION_AT_RNA_POLYMERASE_III_PROMOTER

Organism: Homo sapiens
Source: MSigDB 2026.2.Hs, GO biological process

transcription initiation at RNA polymerase III promoter

Members (26):
- BDP1 (BDP1 general transcription factor IIIB subunit)
- BRF1 (BRF1 general transcription factor IIIB subunit)
- CRCP (CGRP receptor component)
- GTF3C1 (general transcription factor IIIC subunit 1)
- GTF3C2 (general transcription factor IIIC subunit 2)
- GTF3C3 (general transcription factor IIIC subunit 3)
- GTF3C4 (general transcription factor IIIC subunit 4)
- GTF3C5 (general transcription factor IIIC subunit 5)
- GTF3C6 (general transcription factor IIIC subunit 6)
- POLR1C (RNA polymerase I and III subunit C)
- POLR1D (RNA polymerase I and III subunit D)
- POLR2E (RNA polymerase II, I and III subunit E)
- POLR2F (RNA polymerase II, I and III subunit F)
- POLR2H (RNA polymerase II, I and III subunit H)
- POLR2K (RNA polymerase II, I and III subunit K)
- POLR2L (RNA polymerase II, I and III subunit L)
- POLR3A (RNA polymerase III subunit A)
- POLR3B (RNA polymerase III subunit B)
- POLR3C (RNA polymerase III subunit C)
- POLR3D (RNA polymerase III subunit D)
- POLR3E (RNA polymerase III subunit E)
- POLR3F (RNA polymerase III subunit F)
- POLR3G (RNA polymerase III subunit G)
- POLR3H (RNA polymerase III subunit H)
- POLR3K (RNA polymerase III subunit K)
- SNAPC5 (small nuclear RNA activating complex polypeptide 5)

Exact source: GO:0006384
